Organism: Homo sapiens
Source: miEAA, NPInter mature

microRNAs (43):
hsa-miR-106a-3p hsa-miR-106b-3p hsa-miR-130a-3p hsa-miR-139-3p hsa-miR-142-3p hsa-miR-185-3p hsa-miR-190a-5p hsa-miR-190b-5p hsa-miR-20b-3p hsa-miR-216a-3p hsa-miR-218-1-3p hsa-miR-221-3p hsa-miR-23a-3p hsa-miR-23b-3p hsa-miR-23c hsa-miR-299-3p hsa-miR-302a-3p hsa-miR-302b-3p hsa-miR-302d-3p hsa-miR-302e hsa-miR-338-3p hsa-miR-371a-3p hsa-miR-372-3p hsa-miR-373-3p hsa-miR-379-3p
hsa-miR-409-5p hsa-miR-425-5p hsa-miR-452-3p hsa-miR-485-3p hsa-miR-486-3p hsa-miR-487a-3p hsa-miR-491-3p hsa-miR-519d-3p hsa-miR-520a-5p hsa-miR-520b-3p hsa-miR-520c-3p hsa-miR-520d-5p hsa-miR-520e-3p hsa-miR-526b-3p hsa-miR-542-3p hsa-miR-5590-3p hsa-miR-6884-5p hsa-miR-93-3p

microRNA set: RP11-15H20.5
